Organism: Homo sapiens
Source: Orphanet rare diseases and associated genes

Associated genes (14):
- COX6A2: disease-causing germline mutation(s), PMID:31155743
- MT-CO1: disease-causing germline mutation(s), PMID:12140182 PMID:16284789 PMID:11579424
- PET117: disease-causing germline mutation(s), PMID:28386624
- COX16: disease-causing germline mutation(s), PMID:33169484
- COX5A: disease-causing germline mutation(s) (loss of function), PMID:28247525
- COX8A: disease-causing germline mutation(s) (loss of function), PMID:26685157
- COX10: disease-causing germline mutation(s), PMID:10767350 PMID:12928484 PMID:15455402
- COX14: disease-causing germline mutation(s), PMID:22243966
- MT-CO2: disease-causing germline mutation(s) (loss of function), PMID:10205264 PMID:10486321 PMID:11471180
- COX4I1: disease-causing germline mutation(s), PMID:31290619
- COX6B1: disease-causing germline mutation(s), PMID:18499082 PMID:24781756
- COX20: disease-causing germline mutation(s), PMID:23125284
- MT-CO3: disease-causing germline mutation(s), PMID:8630495 PMID:9634511 PMID:11063732
- COA3: disease-causing germline mutation(s), PMID:25604084

Disease: Isolated cytochrome C oxidase deficiency
A rare mitochondrial oxidative phosphorylation disorder characterized by a highly variable clinical phenotype, including a benign infantile mitochondrial type affecting mainly the skeletal muscle, a lethal infantile mitochondrial myopathy linked to severe metabolic acidosis and mitochondrial dysfunction in skeletal muscle and often also in heart, Leigh syndrome, which causes severe, early-onset, progressive, and fatal encephalopathy, and French-Canadian type Leigh syndrome, which affects mostly the skeletal muscle, but also brain and liver.
Identifier: ORPHA:254905
Parent terms: is a Isolated oxidative phosphorylation complex disorder; is a Neurometabolic disease; is a Rare syndromic intellectual disability without multiple congenital anomalies/dysmorphic syndrome
